GO term: T cell mediated cytotoxicity
Species: Macaca mulatta
Database: Gene Ontology annotations
Description: The directed killing of a target cell by a T cell through the release of granules containing cytotoxic mediators or through the engagement of death receptors.
Identifier: GO:0001913
Synonyms: T cell mediated apoptosis; T cell mediated cell death; T cell mediated cell killing; T lymphocyte mediated cytotoxicity; T-cell mediated apoptosis; T-cell mediated cell death
Parent terms: is a leukocyte mediated cytotoxicity; is a T cell mediated immunity
Child terms with annotated genes: cytotoxic T cell degranulation (4)
Aspect: biological process
Evidence codes: IBA biological aspect of ancestor; IEA electronic annotation; ISS sequence or structural similarity

Genes annotated directly (4):
- CTSC (cathepsin C): involved in, IEA
- CTSH (cathepsin H): involved in, IEA; ISS
- EMP2 (epithelial membrane protein 2): involved in, IEA
- PRF1 (perforin 1): involved in, IBA

Further genes annotated to more specific terms (4):
- SNAP23 (synaptosome associated protein 23)
- STX11 (syntaxin 11)
- STXBP2 (syntaxin binding protein 2)
- VAMP8 (vesicle associated membrane protein 8)
